# pre-mRNA intronic pyrimidine-rich binding (GO:0097158)

Organism: Rattus norvegicus
Source: miEAA, GO Annotations indirect mature

microRNAs (2):
- rno-miR-141-3p
- rno-miR-21-5p
